GO term: autophagy
Species: Gallus gallus
Database: Gene Ontology annotations
Description: The cellular catabolic process in which cells digest cellular materials, such as organelles and other macromolecular constituents, or non-self materials such as intracellular pathogens. Autophagy serves to provide essential nutrients under conditions of cellular stress; or can remodel intracellular structures during cell differentiation.
Identifier: GO:0006914
Parent terms: is a catabolic process; is a process utilizing autophagic mechanism
Child terms with annotated genes: autophagy of mitochondrion (43); macroautophagy (141); microautophagy (15); autophagy of peroxisome (10); chaperone-mediated autophagy (3); protein targeting to vacuole involved in autophagy (5); crinophagy (1)
Aspect: biological process
Evidence codes: IBA biological aspect of ancestor; IEA electronic annotation; ISS sequence or structural similarity

Genes annotated directly (2):
- EVA1A (eva-1 homolog A, regulator of programmed cell death): involved in, IBA
- NRBF2 (nuclear receptor binding factor 2): involved in, IEA; IBA

Genes annotated directly: involved in, IEA (42):
- ULK1 (unc-51 like autophagy activating kinase 1)
- MAP1LC3C (microtubule associated protein 1 light chain 3 gamma)
- CHMP4C (charged multivesicular body protein 4C)
- ULK2 (unc-51 like autophagy activating kinase 2)
- TSSK6L (testis specific serine kinase 6 like)
- ATG5 (autophagy related 5)
- TRAPPC4 (trafficking protein particle complex 4)
- SCARB2 (scavenger receptor class B member 2)
- ATG9A (autophagy related 9A)
- RAB24 (RAB24, member RAS oncogene family)
- ATP13A2 (ATPase 13A2)
- TBC1D5 (TBC1 domain family member 5)
- ATG2A (autophagy related 2A)
- ULK3 (unc-51 like kinase 3)
- ATG4C (autophagy related 4C cysteine peptidase)
- LOC107055991 (autophagy-related protein 9A-like)
- ATG101 (autophagy related 101)
- ATG3 (autophagy related 3)
- UVRAG (UV radiation resistance associated)
- ATG13 (autophagy related 13)
- SQSTM1 (sequestosome 1)
- VTI1A (vesicle transport through interaction with t-SNAREs 1A)
- VMP1 (vacuole membrane protein 1)
- CHMP5 (charged multivesicular body protein 5)
- ANXA7 (annexin A7)
- VPS11 (VPS11 core subunit of CORVET and HOPS complexes)
- BCAS3 (BCAS3, microtubule associated cell migration factor)
- SYT11 (synaptotagmin 11)
- BECN1 (beclin 1)
- LOC107050229 (glucosylceramidase-like)
- C9orf72 (C9orf72-SMCR8 complex subunit homolog)
- CHMP2A (charged multivesicular body protein 2A)
- LAMP2 (lysosomal associated membrane protein 2)
- ATG14 (autophagy related 14)
- CHMP3 (charged multivesicular body protein 3)
- CHMP2B (charged multivesicular body protein 2B)
- RB1CC1 (RB1 inducible coiled-coil 1)
- CHMP7 (charged multivesicular body protein 7)
- ATG10 (autophagy related 10)
- CHMP1B (charged multivesicular body protein 1B)
- VPS51 (VPS51 subunit of GARP complex)
- ATG12 (autophagy related 12)

Genes annotated directly: involved in, IEA; ISS (4):
ATG4A, ATG4B, ATG7, TECPR1

Further genes annotated to more specific terms (112):
- ACBD5 (acyl-CoA binding domain containing 5)
- AMBRA1 (autophagy and beclin 1 regulator 1)
- AP4M1 (adaptor-related protein complex 4, mu 1 subunit)
- ARFIP2 (ADP ribosylation factor interacting protein 2)
- ARHGAP26 (Rho GTPase activating protein 26)
- ATG16L2 (autophagy related 16 like 2)
- ATM (ATM serine/threonine kinase)
- ATP2A2 (ATPase sarcoplasmic/endoplasmic reticulum Ca2+ transporting 2)
- ATP6V0A1 (ATPase H+ transporting V0 subunit a1)
- ATP6V0A2 (ATPase H+ transporting V0 subunit a2)
- ATP6V0A4 (ATPase H+ transporting V0 subunit a4)
- AUP1 (AUP1 lipid droplet regulating VLDL assembly factor)
- BNIP3 (BCL2 interacting protein 3)
- CALM1 (calmodulin 1)
- CLEC16A (C-type lectin domain family 16 member A)
- CLU (clusterin)
- DDRGK1 (DDRGK domain containing 1)
- DFNB59 (deafness, autosomal recessive 59)
- DNAJC16 (DnaJ heat shock protein family (Hsp40) member C16)
- EI24 (EI24, autophagy associated transmembrane protein)
- EIF2S1 (eukaryotic translation initiation factor 2 subunit alpha)
- ELAPOR1 (endosome-lysosome associated apoptosis and autophagy regulator 1)
- EPG5 (ectopic P-granules autophagy protein 5 homolog)
- FBXO7 (F-box protein 7)
- FUNDC1 (FUN14 domain containing 1)
- FUNDC2 (FUN14 domain containing 2)
- GAA (alpha glucosidase)
- GABARAPL1 (GABA type A receptor associated protein like 1)
- GABARAPL2 (GABA type A receptor associated protein like 2)
- HDAC10 (histone deacetylase 10)
- HSPA8 (heat shock protein family A (Hsp70) member 8)
- LGALS8 (galectin 8)
- LRBA (LPS responsive beige-like anchor protein)
- MAP1LC3B (microtubule associated protein 1 light chain 3 beta)
- MFN2 (mitofusin 2)
- MFSD8 (major facilitator superfamily domain containing 8)
- NBR1 (NBR1, autophagy cargo receptor)
- NIPSNAP1 (nipsnap homolog 1)
- NIPSNAP2 (nipsnap homolog 2)
- NIPSNAP3A (nipsnap homolog 3A)
- OGT (O-linked N-acetylglucosamine (GlcNAc) transferase)
- OPTN (optineurin)
- PACS2 (phosphofurin acidic cluster sorting protein 2)
- PARK2 (parkin RBR E3 ubiquitin protein ligase)
- PDZD8 (PDZ domain containing 8)
- PEX5 (peroxisomal biogenesis factor 5)
- PHB2 (prohibitin 2)
- PIK3C3 (phosphatidylinositol 3-kinase catalytic subunit type 3)
- PIK3R4 (phosphoinositide-3-kinase regulatory subunit 4)
- PINK1 (PTEN induced putative kinase 1)
- PIP4K2A (phosphatidylinositol-5-phosphate 4-kinase type 2 alpha)
- RAB19 (RAB19, member RAS oncogene family)
- RAB23 (RAB23, member RAS oncogene family)
- RAB2A (RAB2A, member RAS oncogene family)
- RAB33B (RAB33B, member RAS oncogene family)
- RAB39A (RAB39A, member RAS oncogene family)
- RAB3GAP2 (RAB3 GTPase activating non-catalytic protein subunit 2)
- RAB43 (RAB43, member RAS oncogene family)
- RAB7A (RAB7A, member RAS oncogene family)
- RETREG1 (reticulophagy regulator 1)
- RETREG2 (reticulophagy regulator family member 2)
- RETREG3 (reticulophagy regulator family member 3)
- RIMOC1 (RAB7A interacting MON1-CCZ1 complex subunit 1)
- RUBCNL (rubicon like autophagy enhancer)
- RUFY4 (RUN and FYVE domain containing 4)
- SNAP29 (synaptosome associated protein 29)
- SNF8 (SNF8, ESCRT-II complex subunit)
- SNX14 (sorting nexin 14)
- SNX7 (sorting nexin 7)
- SPATA18 (spermatogenesis associated 18)
- SPATA5L1 (spermatogenesis associated 5 like 1)
- SPG20 (spastic paraplegia 20 (Troyer syndrome))
- STBD1 (starch binding domain 1)
- STX17 (syntaxin 17)
- TCIRG1 (T-cell immune regulator 1, ATPase H+ transporting V0 subunit a3)
- TEX264 (testis expressed 264)
- TMEM173 (transmembrane protein 173)
- TMEM41B (transmembrane protein 41B)
- TMEM74 (transmembrane protein 74)
- TOM1 (target of myb1 membrane trafficking protein)
- TP53INP1 (tumor protein p53 inducible nuclear protein 1)
- TP53INP2 (tumor protein p53 inducible nuclear protein 2)
- TRAF6 (TNF receptor associated factor 6)
- TRIM32 (tripartite motif containing 32)
- UBA5 (ubiquitin like modifier activating enzyme 5)
- UBAC2 (UBA domain containing 2)
- UBQLN1 (ubiquilin 1)
- UBXN6 (UBX domain protein 6)
- UFC1 (ubiquitin-fold modifier conjugating enzyme 1)
- UFL1 (UFM1 specific ligase 1)
- UFM1 (ubiquitin fold modifier 1)
- VAMP7 (vesicle associated membrane protein 7)
- VCP (valosin containing protein)
- VPS13A (vacuolar protein sorting 13 homolog A)
- VPS13C (vacuolar protein sorting 13 homolog C)
- VPS13D (vacuolar protein sorting 13 homolog D)
- VPS16 (VPS16 core subunit of CORVET and HOPS complexes)
- VPS18 (VPS18 core subunit of CORVET and HOPS complexes)
- VPS33A (VPS33A core subunit of CORVET and HOPS)
- VPS37B (VPS37B subunit of ESCRT-I)
- VPS37C (VPS37C subunit of ESCRT-I)
- VPS41 (VPS41 subunit of HOPS complex)
- VPS4A (vacuolar protein sorting 4 homolog A)
- VPS4B (vacuolar protein sorting 4 homolog B)
- VTI1B (vesicle transport through interaction with t-SNAREs 1B)
- WDFY3 (WD repeat and FYVE domain containing 3)
- WDR45B (WD repeat domain 45B)
- WDR81 (WD repeat domain 81)
- WIPI2 (WD repeat domain, phosphoinositide interacting 2)
- YKT6 (YKT6 v-SNARE homolog (S. cerevisiae))
- YOD1 (YOD1 deubiquitinase)
- ZFYVE1 (zinc finger FYVE-type containing 1)
